Phenotype: Abnormal circulating insulin concentration
Species: Homo sapiens
Database: Human Phenotype Ontology gene annotations
Description: An abnormal concentration of insulin in the body.
Identifier: HP:0040214
Synonyms: Abnormal insulin level
Parent terms: is a Abnormal circulating hormone concentration
Child terms with annotated genes: Hyperinsulinemia (163); Elevated circulating insulin:C-peptide ratio (1); Hypoinsulinemia (22)

Genes with this phenotype in their diseases (16):
- ABCC8 (ATP binding cassette subfamily C member 8): MODY (ORPHA:552, frequent)
- AKT2 (AKT serine/threonine kinase 2): Hypoinsulinemic hypoglycemia and body hemihypertrophy (ORPHA:293964, very frequent)
- APPL1 (adaptor protein, phosphotyrosine interacting with PH domain and leucine zipper 1): MODY (ORPHA:552, frequent)
- BLK (BLK proto-oncogene, Src family tyrosine kinase): MODY (ORPHA:552, frequent)
- CEL (carboxyl ester lipase): MODY (ORPHA:552, frequent)
- GCK (glucokinase): MODY (ORPHA:552, frequent)
- HNF1A (HNF1 homeobox A): MODY (ORPHA:552, frequent)
- HNF4A (hepatocyte nuclear factor 4 alpha): MODY (ORPHA:552, frequent)
- INS (insulin): MODY (ORPHA:552, frequent)
- KCNJ11 (potassium inwardly rectifying channel subfamily J member 11): MODY (ORPHA:552, frequent)
- KLF11 (KLF transcription factor 11): MODY (ORPHA:552, frequent)
- NEUROD1 (neuronal differentiation 1): MODY (ORPHA:552, frequent)
- PAX4 (paired box 4): MODY (ORPHA:552, frequent)
- PDX1 (pancreatic and duodenal homeobox 1): MODY (ORPHA:552, frequent)
- SECISBP2 (SECIS binding protein 2): Short stature-delayed bone age due to thyroid hormone metabolism deficiency (ORPHA:171706, occasional)
- SLC5A2 (solute carrier family 5 member 2): Familial renal glucosuria (ORPHA:69076)

Further genes annotated to more specific terms (157):
ARL6, PLAAT3, LMNA, SEMA4A, AHR, TUB, NAB2, RP1L1, CDKN1B, IMPDH1, SNRNP200, SH2B1, MAK, KDM6A, KIZ, GLUD1, IFT43, MKRN3-AS1, RNF125, AGBL5, ZNF408, RNU6-2, REEP6, AGPAT2, CA4,
PTBP1, HADH, TRMT10A, ARL3, MEN1, FOCAD, HYMAI, CAVIN1, LRAT, PRPF6, CERKL, RNU6-1, ROM1, PDE6B, PRPF31, PCSK1, RPGR, TTC8, KIAA1549, SAG, CFAP20, HKDC1, PPARG, LEP, PRPH2,
PLIN1, KLHL7, RLBP1, FAM161A, CLRN1, IDH3B, HERC2, MAGEL2, MPI, BBS2, YY1, RNU6-9, SNORD116-1, MERTK, SPATA7, POMGNT1, TULP1, IMPG2, RP1, NR2E3, ADCY3, PCYT1A, POMC, FSD1L, PMM2,
PCARE, RPE65, RNU6-8, AHI1, TOPORS, PRPF8, ZNF513, MKRN3, ESR1, RP9, ALMS1, FSCN2, PDE6A, RHO, DMXL2, TMEM216, CC2D2A, LEPR, MAFA, CRX, RP2, DCAF17, STAT6, ZMPSTE24, IFT140,
PDE6G, HGSNAT, RNU4-2, PROM1, ZFP57, IMPG1, PLAGL1, RBP3, CDHR1, DIS3L2, NEK2, BEST1, SIM1, IDH3A, SAXO6, OFD1, PWAR1, GALK1, IFT172, PAPPA2, ARHGEF18, RDH12, SMC5, SNORD115-1, PRCD,
PWRN1, USH2A, ABCA4, BSCL2, SCAPER, INSR, COQ8B, CPE, DHDDS, CRB1, PRPF4, NRL, CNGB1, SLC25A36, DBH, SLC7A14, GUCA1B, IFT88, KMT2D, CNGA1, NPAP1, ARL2BP, MC4R, PRPF3, EYS,
RGR, SNHG14, SLC16A1, UCP2, DHX38, CFAP418, BBS1
